Organism: Caenorhabditis elegans
Source: Alliance of Genome Resources disease annotations
Evidence codes: IEA electronic annotation

Associated genes (5):
- gst-10 (Glutathione S-transferase P 10;glutathione transferase): implicated via orthology, IEA based on GSTM1 (Hsa)
- gst-23 (Glutathione S-transferase): implicated via orthology, IEA based on GSTM1 (Hsa)
- ptpn-22 (Protein-tyrosine-phosphatase): implicated via orthology, IEA based on PTPN22 (Hsa)
- sod-2 (Superoxide dismutase): marker via orthology, IEA based on SOD2 (Hsa)
- sod-3 (Superoxide dismutase): marker via orthology, IEA based on SOD2 (Hsa)

Further genes annotated to more specific terms (1):
- plc-3 (1-phosphatidylinositol 4,5-bisphosphate phosphodiesterase gamma plc-3)

Disease: urticaria
A skin disease characterized by skin rash notable for pale red, raised and itchy bumps, located in the upper dermis.
Identifier: DOID:1555
Synonyms: Hives; urticarias
Parent terms: is a Immediate Hypersensitivity; is a vascular skin disease
Child terms with annotated genes: familial cold autoinflammatory syndrome (1); familial cold autoinflammatory syndrome 3 (1)
